# Acanthosis

Organism: Homo sapiens
Source: Enrichr library DisGeNET
Set type: genes associated with a disease
Resource: https://www.disgenet.org

Genes (34):
- GJB4 (gap junction protein beta 4)
- EGFR (epidermal growth factor receptor)
- ENPP1 (ectonucleotide pyrophosphatase/phosphodiesterase 1)
- KRT1 (keratin 1)
- ALOX12B (arachidonate 12-lipoxygenase, 12R type)
- WNT10A (Wnt family member 10A)
- CAST (calpastatin)
- TGM1 (transglutaminase 1)
- GJA1 (gap junction protein alpha 1)
- SERPINB7 (serpin family B member 7)
- LIPN (lipase family member N)
- NIPAL4 (NIPA like domain containing 4)
- KRT10 (keratin 10)
- SMARCAD1 (SNF2 related chromatin remodeling ATPase with DExD box 1)
- CLDN1 (claudin 1)
- MBTPS2 (membrane bound transcription factor peptidase, site 2)
- GJB3 (gap junction protein beta 3)
- CERS3 (ceramide synthase 3)
- AKT1 (AKT serine/threonine kinase 1)
- NLRP1 (NLR family pyrin domain containing 1)
- KDSR (3-ketodihydrosphingosine reductase)
- KRT13 (keratin 13)
- IL1RN (interleukin 1 receptor antagonist)
- JUP (junction plakoglobin)
- POGLUT1 (protein O-glucosyltransferase 1)
- IL36RN (interleukin 36 receptor antagonist)
- DSG1 (desmoglein 1)
- KRT6C (keratin 6C)
- EXPH5 (exophilin 5)
- SERPINB8 (serpin family B member 8)
- GRHL2 (grainyhead like transcription factor 2)
- CARD14 (caspase recruitment domain family member 14)
- ATP2A2 (ATPase sarcoplasmic/endoplasmic reticulum Ca2+ transporting 2)
- ALOXE3 (arachidonate epidermal lipoxygenase 3)
